AC004490.1
Homo sapiens, miEAA, NPInter mature

microRNAs (5):
- hsa-miR-1271-3p
- hsa-miR-182-3p
- hsa-miR-212-5p
- hsa-miR-331-3p
- hsa-miR-96-5p
